Organism: Escherichia coli K-12
Source: Gene Ontology annotations
Aspect: molecular function
Evidence codes: TAS traceable author statement

Genes annotated directly (1):
- ptsH (phosphocarrier protein HPr): enables, TAS PMID:8246840

Further genes annotated to more specific terms (34):
creC uhpB basS ptsP baeS cpxA barA dpiB rstB torS arcB glrK rcsC dcuS narX envZ ptsA qseC zraS hprS pyrS narQ phoR phoQ ptsI
glnL atoS fryA kdpD evgS CheA(L) rcsD cusS btsS

GO term: phosphotransferase activity, nitrogenous group as acceptor
Catalysis of the transfer of a phosphorus-containing group from one compound (donor) to a nitrogenous group (acceptor).
Identifier: GO:0016775
Parent terms: is a transferase activity, transferring phosphorus-containing groups
Child terms with annotated genes: protein histidine kinase activity (30); phosphoenolpyruvate-protein phosphotransferase activity (4)
